Organism: Xenopus tropicalis
Source: Gene Ontology annotations
Aspect: molecular function
Evidence codes: IBA biological aspect of ancestor; IEA electronic annotation

Genes annotated directly (3):
- dhx9: enables, IBA
- mcm2 (minichromosome maintenance complex component 2): contributes to, IBA
- mcm5 (minichromosome maintenance complex component 5): contributes to, IBA

Genes annotated directly: enables, IEA; IBA (8):
blm, recql4, ercc3, fbh1, recql, fancm, wrn, recql5

Genes annotated directly: enables, IEA (4):
- ascc3 (activating signal cointegrator 1 complex subunit 3)
- helq
- hfm1
- mcm8 (minichromosome maintenance 8 homologous recombination repair factor)

Further genes annotated to more specific terms (2):
mcm6.2, mcm6

GO term: 3'-5' DNA helicase activity
Unwinding a DNA helix in the direction 5' to 3', driven by ATP hydrolysis.
Identifier: GO:0043138
Synonyms: 3' to 5' DNA helicase activity; ATP-dependent 3' to 5' DNA helicase activity; ATP-dependent 3'-5' DNA helicase activity
Parent terms: is a DNA helicase activity
Child terms with annotated genes: single-stranded 3'-5' DNA helicase activity (2)
